Single cell expression cluster 50: Renal epithelial cells - Ion transport and pH regulation
Homo sapiens, Human Protein Atlas

Genes (155):
SLC12A3, WDR72, ATP6V0D2, OCLN, CYS1, HIP1, FXYD6-FXYD2, MAGI3, WNK1, ATP6V1B1, JADE1, PAQR5, TCAIM, CLDN25, FOXP1, SLC26A4, MOB1B, TMCO4, CMTM4, OGDHL, DNAJC11, ATP6V1A, CCDC178, SLC12A1, MECOM,
CLNK, MTR, MAGI1, SLC16A11, TOM1L1, CCDC148, CCSER1, MRPL45, CA8, ZFP64, KCNJ16, SLC4A9, NINL, GCGR, TMEM72, HOXA3, NR3C2, TMEM116, CASR, ENSG00000267179, FBN3, TOX3, TMEM213, LAMB4, TMEM117,
EPB41L1, MCCD1, ATP6V1G3, RHBG, FREM1, PACRG, SCIN, SH2D4A, EMX1, TMEM207, RNF152, GOLGA6L4, NUDT4B, PAPPA2, ESRRG, SIM1, ZNF618, MSANTD2, RNF121, PSEN2, CERS4, BSND, FOXI1, RDH13, SLC43A2,
TMEM52B, FYB2, ITGA6, GTF2H2C, UMOD, ENSG00000258881, WNK4, HMX2, BBOX1, FOXI2, TRPM7, ARHGAP6, ZFP57, PPARGC1A, KCNJ1, ATP6V0A4, HELT, EYA3, ADAMTSL3, KLHL13, PATJ, ITGB6, PDE1C, RGL3, MARVELD2,
CPEB3, SVOPL, ENAM, MUC20, SYT17, SHLD2, CLCNKA, NANOG, NOS1AP, STK32B, CALCR, GCNT2, SIM2, F11, COBLL1, KRT35, ASCL3, ZNF684, AQP6, ZNF844, TRPV5, PPP1R26, CA12, TMEM61, CLCN5,
PIGQ, PLCG2, ACVR1B, SPIRE1, ACTR3C, CNNM2, EGF, FAM131C, CGNL1, STPG2, CLCNKB, DMRT2, RNASE12, SLC26A7, KRTAP5-8, TRMT2B, PTGER3, GPRC6A, KLHL3, ATP6V1C2, GRB14, PLCL1, SLC9A3, LHX1, MFHAS1,
ARSJ, FBXL4, IPCEF1, CLDN14, TFCP2L1
